Term: megakaryocyte
Organism: Homo sapiens
Source: TISSUES (Jensen lab), knowledge channel; confidence from 1 to 5
Aspect: BrendaTissueOBO
A large cell that has a lobulated nucleus, is found especially in the bone marrow, and is the source of blood platelets.
Identifier: BTO:0000843
Parent terms: is a marrow cell

Genes annotated directly: confidence 4, UniProtKB-RC (6):
- MAP3K11 (mitogen-activated protein kinase kinase kinase 11)
- MATK (megakaryocyte-associated tyrosine kinase)
- PSEN1 (presenilin 1)
- ZFPM1 (zinc finger protein, FOG family member 1)
- HPGDS (hematopoietic prostaglandin D synthase)
- MED15 (mediator complex subunit 15)
